Transcription factor: GSC (goosecoid homeobox)
Species: Homo sapiens
Database: DoRothEA, low-confidence levels D and E
Confidence scale: A (highest, curated) to E (lowest, predicted from motifs or co-expression)

Confidence E, positive mode of regulation (408):
AASDH, ABCC1, ABCG1, ABI3BP, ACACA, ACOX1, ACSF2, ADAMTSL1, ADGRD1, ADISSP, AGBL5, AGPAT1, AHDC1, ALDH3A1, ALDOC, ANKRD13B, ANXA10, ANXA11, AP2A2, AP5B1, APBB1, APOC1, APOL3, APOM, APPL1,
ARAP3, ARFGEF1, ARHGAP21, ARHGAP26, ARHGDIA, ARPC2, ASCL5, ASXL1, ATP11B, ATP2A1, ATP8B4, B3GALNT2, B3GNT5, BAALC, BBOF1, BCDIN3D, BCKDHA, BDP1, BECN1, BFSP1, BZW1, C2CD2, C3orf52, C3orf62, CABP4,
CASTOR1, CBX6, CCDC85A, CCDC88B, CCND2, CCR10, CD82, CDC7, CDH19, CDH9, CDKN2B, CELF6, CEP126, CEP164, CERT1, CFAP57, CFLAR, CHMP4A, CHRNE, CIRSR, CIZ1, CLDN19, CLEC4M, CLIC6, CLIP4,
CLRN3, CNDP1, CNTNAP1, COL9A1, COMMD7, COMT, COPB2, COPZ1, CPPED1, CPS1, CREB3, CRX, CTBP2, CXorf49B, CYP27B1, DCT, DDN, DENND1A, DENND2A, DENND2D, DHRS7C, DMGDH, DNAAF9, DNASE2, DNMT3L,
DOCK11, DPAGT1, DPPA5, DSTYK, EFS, EHHADH, ELAVL4, ELL3, ELP1, EMILIN3, ENPP2, EPHA2, EPSTI1, ERCC4, ESYT1, EXOC1, EXOSC5, F2RL1, FADS6, FAM111A, FAM53C, FAM86B1, FARSB, FASTKD2, FAT2,
FBXL15, FEN1, FERRY3, FGF14, FGFBP1, FGFR1OP2, FRYL, FSD1L, FUT6, GABRA1, GAL3ST1, GAPVD1, GCNT4, GDA, GDNF, GIT1, GNAI2, GPR108, GPR50, GPR63, GPRC5C, GPSM3, GSC2, GUK1, GULP1,
H3-3B, H3-4, H4C3, HARBI1, HECTD2, HLA-G, HLCS, HMGN2, HNRNPL, HOXA3, HOXC5, HYPK, IDH2, IFITM10, IGFL4, IK, IL19, INTS13, IQCK, IRF2BP1, ITGA1, ITGA9, JADE3, JMJD1C, KANK1,
KCNE1, KCTD2, KEL, KHSRP, KIAA1549L, KIZ, KLHL13, KLHL34, KLK6, KRTAP20-3, KRTCAP2, LANCL1, LARP1B, LCA5L, LCNL1, LGR6, LHB, LHFPL1, LMNB1, LMO2, LRIT1, LRRC69, LRTM1, LST1, LTBP2,
LY6G5C, MACROH2A2, MALSU1, MAP3K7, MAZ, MB, MBD1, MCAM, MCM8, MDH1B, MED29, MLLT6, MOXD1, MPV17, MRPL22, MRPL33, MTHFD2L, MTHFS, MYCN, MYF6, MYO3B, MYRF, NAA40, NADK, NAV2,
NCR3, NDST1, NEDD4, NHS, NKAP, NLGN4X, NLRC4, NMB, NOL4L, NOP9, NPFF, NPY1R, NR4A3, NREP, NRL, NRSN2, NSD2, NUDC, NUDT4, NUMA1, NUP50, OAZ3, OR1L3, OR4K2, OR6V1,
OSBPL10, OSBPL2, PC, PCBP3, PCGF1, PCM1, PCSK1, PDE6B, PDZD2, PELO, PGP, PLA2G5, PLCH2, PLPP5, PODNL1, POLD2, POLD4, POM121, POM121C, POMZP3, POU2F1, PPP1R15B, PPRC1, PRAME, PRCD,
PRDM7, PRMT9, PRPF38B, PRPH, PRRC1, PRSS42P, PSMB10, PSMB2, PUS1, PYROXD2, RAB13, RAB26, RASAL3, RASGEF1C, RBM46, RDH10, RDH11, REPS2, RETNLB, RFXANK, RGMA, RGS3, RGS6, RNF19A, RNF207,
RPL7, RS1, RYR3, S100A8, S100PBP, SARM1, SATB2, SBF2, SCAF11, SCRN3, SCUBE3, SDR39U1, SECISBP2, SENP1, SEPTIN11, SERINC4, SERPING1, SETD5, SFXN5, SGIP1, SHISA4, SIN3B, SLAIN2, SLC14A2, SLC16A14,
SLC1A4, SLC25A42, SLC44A4, SLC9A7, SMIM26, SMOX, SPMIP8, SPPL2B, SRCIN1, ST3GAL1, STAG3, STAP1, STAT4, STK32C, SUCNR1, SUFU, SUGP1, SULF1, SUPT5H, SYT2, TADA2A, TAF12, TBC1D22A, TBC1D31, TEFM,
TERF2IP, TFDP2, TFIP11, THRB, TIMP1, TIPIN, TM9SF1, TMCC2, TMED10, TMED7, TMED7-TICAM2, TMEM120A, TMEM217, TMEM252, TMEM258, TMEM268, TMSB15A, TMUB2, TNIK, TNPO2, TNRC6B, TNXB, TP53BP1, TPBG, TPM3,
TPM4, TREM2, TRIB3, TRIM46, TTC21A, TUBA1B, TXNRD2, U2AF2, UBFD1, UNC5CL, VASN, VGLL3, VPS13B, VWA5B1, WDPCP, WDR64, WFDC10B, WNK4, XPO1, YTHDC1, YY1AP1, ZBTB22, ZC3H18, ZDHHC12, ZFP30,
ZNF212, ZNF25, ZNF385A, ZNF410, ZNF540, ZNF589, ZNF775, ZNG1E
